chromatin insulator sequence binding
Nakaseomyces glabratus CBS 138, Gene Ontology annotations

Binding to a chromatin insulator sequence, a DNA sequence that prevents enhancer-mediated activation or repression of transcription.

Identifier: GO:0043035
Parent terms: is a chromatin DNA binding
Aspect: molecular function
Evidence codes: IEA electronic annotation

Genes annotated directly (3):
- CAGL0A02695g: contributes to, IEA
- CAGL0A03630g: contributes to, IEA
- CAGL0J09878g: contributes to, IEA
